Organism: Candida albicans SC5314
Source: Gene Ontology annotations
Aspect: molecular function
Evidence codes: IBA biological aspect of ancestor

Genes annotated directly (3):
- ARO10: enables, IBA
- PDC11: enables, IBA
- PDC12 (Pdc12p): enables, IBA

GO term: pyruvate decarboxylase activity
Catalysis of the reaction: a 2-oxo acid = an aldehyde + CO2.
Identifier: GO:0004737
Parent terms: is a carboxy-lyase activity
